# inner mitochondrial membrane organization

Organism: Dictyostelium discoideum
Source: Gene Ontology annotations
Aspect: biological process
Evidence codes: IBA biological aspect of ancestor

A process that is carried out at the cellular level which results in the assembly, arrangement of constituent parts, or disassembly of the mitochondrial inner membrane.

Genes annotated directly (1):
- taz (phospholipid/glycerol acyltransferase domain-containing protein): involved in, IBA

Further genes annotated to more specific terms (11):
- oxaA (hypothetical protein)
- bcs1lA (mitochondrial ATPase)
- DDB_G0284263 (DNAJ heat shock N-terminal domain-containing protein)
- romo1 (reactive oxygen species modulator)
- bcs1lB (mitochondrial ATPase)
- DDB_G0283865 (hypothetical protein)
- DDB_G0270412 (hypothetical protein)
- DDB_G0286765 (AAA ATPase domain-containing protein)
- timm10 (mitochondrial import inner membrane translocase subunit 10)
- oxaB (hypothetical protein)
- timm9 (mitochondrial import inner membrane translocase subunit 9)

Identifier: GO:0007007
Synonyms: inner mitochondrial membrane organisation; mitochondrial inner membrane organization
Parent terms: is a mitochondrial membrane organization
Child terms with annotated genes: protein insertion into mitochondrial inner membrane from matrix (5); cristae formation (2); protein insertion into mitochondrial inner membrane (4)
